MX polyomavirus large T-antigen
Homo sapiens, Enrichr library Virus-Host PPI P-HIPSTer 2020

Set type: human proteins that interact, or are predicted to interact, with a virus or viral protein
Resource: http://phipster.org/

Genes (47):
APP, ATM, BAG3, BRCA1, CCND1, CDK2, CNDP2, CSNK2A1, CTNNB1, CUL3, ELAVL1, EP300, ESR1, FN1, GRB2, GSK3B, HSPA4, HSPA5, HSPA8, NPM1, PFAS, PPP1CA, PPP1CC, PPP2CA, PPP2R1A,
RB1, RBL1, RBL2, SFN, SRC, STAT1, STAT3, SUMO2, TAP2, TK1, TP53, TP63, TP73, UBC, VCAM1, VCP, YWHAB, YWHAE, YWHAG, YWHAH, YWHAQ, YWHAZ
